SUMO ligase activity
Dictyostelium discoideum, Gene Ontology annotations

Catalysis of the transfer of SUMO to a substrate protein via the reaction X-SUMO + S = X + S-SUMO, where X is either an E2 or E3 enzyme, the X-SUMO linkage is a thioester bond, and the S-SUMO linkage is an isopeptide bond between the C-terminal amino acid of SUMO and the epsilon-amino group of lysine residues in the substrate.

Identifier: GO:0061665
Parent terms: is a SUMO transferase activity; is a ubiquitin-like protein ligase activity
Aspect: molecular function
Evidence codes: IBA biological aspect of ancestor

Genes annotated directly (3):
- DDB_G0280603 (hypothetical protein): enables, IBA
- DDB_G0289341 (hypothetical protein): enables, IBA
- DDB_G0274743 (MIZ-type zinc finger-containing protein): enables, IBA
